GO term: protein transport to vacuole involved in ubiquitin-dependent protein catabolic process via the multivesicular body sorting pathway
Species: Sus scrofa
Database: Gene Ontology annotations
Description: The process of directing proteins towards the vacuole that contributes to protein catabolism via the multivesicular body (MVB) pathway.
Identifier: GO:0043328
Synonyms: protein targeting to vacuole during ubiquitin-dependent protein breakdown via the MVB pathway; protein targeting to vacuole during ubiquitin-dependent protein degradation via the MVB pathway; protein vacuolar targeting during ubiquitin-dependent protein catabolic process via the MVB pathway; protein vacuolar targeting during ubiquitin-dependent protein catabolism via the MVB pathway; protein-vacuolar targeting during ubiquitin-dependent protein breakdown via the MVB pathway; protein-vacuolar targeting during ubiquitin-dependent protein degradation via the MVB pathway
Parent terms: is a intracellular protein transport; is a late endosome to vacuole transport via multivesicular body sorting pathway; is a protein localization to vacuole; is a establishment of protein localization to vacuole; part of ubiquitin-dependent protein catabolic process via the multivesicular body sorting pathway
Aspect: biological process
Evidence codes: IBA biological aspect of ancestor; IEA electronic annotation

Genes annotated directly (1):
- VPS36 (vacuolar protein sorting 36 homolog): involved in, IBA; IEA

Genes annotated directly: involved in, IBA (5):
STAM, VPS28, PTPN23, SNF8, VPS25
